Transcription factor: SRF (serum response factor)
Species: Homo sapiens
Database: ChEA3 tissue library, all tissues
Content: genes co-expressed with the factor in samples of this tissue

Co-expressed genes (300):
NACC1, ERF, U2AF2, KHSRP, CARM1, UPF1, PTBP1, SZRD1, PRRC2A, BAG6, TRIM28, KLF16, RAB35, HNRNPUL1, MAPKAPK2, SCAF1, STRN4, GATAD2A, KDM5C, DCAF15, WDR1, ATXN2L, SEPTIN9, HNRNPL, ZC3H7B,
CENPB, CAPNS1, AKT1, LMNB2, REXO1, PRPF19, ZNF865, NOP9, PBX2, SF1, ZDHHC5, TFE3, INTS1, AP3D1, CLUH, ATXN7L3, EIF4G1, NFE2L1, PPP6R1, NELFB, TAOK2, DHX37, ANKRD52, NCOR2, FBXL19,
TMEM259, CIC, PHRF1, RAVER1, SMG5, INPPL1, FBRS, PKN1, HCFC1, EEF2, APH1A, ZNF787, SENP3, CTDNEP1, GNB2, PRKACA, DAPK3, MOGS, HIRA, ABL1, POM121, ANAPC2, CSNK1G2, TCF3, CNOT3,
MYH9, DNM2, ZNF598, FLII, TRAF7, UBTF, SYMPK, MLLT1, SBF1, PRR12, MYBBP1A, DAZAP1, SUPT6H, SART1, SPINDOC, CHERP, GCN1, PTPN23, RAPGEF1, CCAR2, GSK3A, PRKCSH, ACTN4, SLC4A2, HDGF,
EIF3B, SDF4, PTPA, ZNF777, GLYR1, FLNA, BCL9L, GANAB, LASP1, ISY1-RAB43, CHMP4B, ACIN1, PPP1R12C, DLST, MEF2D, ATAD3A, ZYX, MTA1, CHPF2, XAB2, SCRIB, SETD1A, LONP1, MAZ, SKI,
SLC39A7, BAX, VARS1, AKT1S1, IRAK1, MAP2K2, MFN2, USF2, SMARCD1, ILRUN, PLEKHM2, USP19, HNRNPUL2, SF3A2, NDST1, RCC2, PCBP1, KIF1C, DVL3, SMPD4, CAPN15, ATF4, FUS, PES1, ILF3,
RPS6KA4, TAF15, SF3A1, CMTR1, DDX54, CPSF7, FBRSL1, RANGAP1, SRRM2, DVL1, LRRC59, TATDN2, SEC61A1, PABPC4, TLN1, SLC7A1, WDTC1, YBX1, SNRNP70, REPIN1, GNB1, MYO1C, IRF2BP1, UBE2Z, SREBF2,
PCNX3, MAFK, RAD23B, OGFR, FURIN, AXIN1, SH3BP5L, HDAC7, SMARCD2, INCENP, PSMD3, BCAR1, BRD2, ZNF768, PNPLA6, TMEM250, SRCAP, PIEZO1, KIFC1, SRRT, MAFG, SBNO2, ELK1, ESRRA, GNAI2,
CCDC71, MINK1, HNRNPAB, TPM4, PRPF8, PRAG1, YKT6, CNOT12, SELENON, KMT2B, NCLN, DAG1, EIF4H, SLC12A4, MEPCE, PACS1, NUCB1, LARP1, LDB1, FAM168B, ATN1, ZMIZ2, BTBD2, SCYL1, ZDHHC8,
MIDN, CIZ1, POLRMT, MKNK2, LZTS2, KIAA2013, NDOR1, CPSF1, SUPT5H, PPP1R14B, MTCH1, ACTN1, ZNF592, H2AX, SEC16A, MAP7D1, RAB1B, NEURL4, CDC42BPB, UBA1, HDLBP, SLC1A5, ATP2A2, ZDHHC7, RUSF1,
STK40, MYO9B, RP11-958N24.1, MBD3, CTDSP1, BLTP2, MED25, VASP, CAD, LMNB1, PI4K2A, HTT, NECTIN2, NIBAN2, MGAT1, LRP10, SYDE1, ZNF316, DOT1L, ARHGEF2, EHBP1L1, WDR5, CLPTM1, STK11, ANXA6,
KDM2A, ABCC1, MAPKAP1, MTA2, POLR2A, OGDH, TBC1D9B, GIPC1, PPAN-P2RY11, FHOD1, CRTC2, PLXNB2, ZBTB12, CSK, MGRN1, ARFGAP1, PXN, TGFB1, INO80E, EHD4, TKT, GTF3C1, ALYREF, GRINA, TMEM184B
